# EGR3 (early growth response 3) (part 1 of 4)

Organism: Homo sapiens
Source: TFLink, small- and large-scale evidence

Targets (13836):
NRN1, CNGA1, C8orf58, IER2, DOCK4, TOX, TNNT2, IGSF21, NUP133, RAET1E, DBF4B, DDX23, HPF1, MSH3, TBX4, ZMAT4, LRCH1, C8orf76, COPS7A, XIAP, MARCKSL1, APPL2, LIN28A, PFDN5, FGF22,
SCLT1, DIP2A, ZNF711, SMAD5, KLHL7, LRRC61, HOXB6, TRIM6-TRIM34, CPVL, PAIP2, EXOC2, ATP13A4, ATP8B4, RAB3GAP2, MSMP, CALR, ZNF613, CBL, POLR1F, DNAJB5, SYP, ZNF3, RRS1, AASDHPPT, PLAAT1,
CCZ1B, MRPL51, SPATA1, CLEC18B, EFHD1, B4GALNT1, TSPAN9, FJX1, ALDH3B2, THNSL1, S1PR2, KANSL3, WSB1, SFTPB, PPM1H, KDM6B, RNF126, SARM1, TMEM14B, FAM216A, BNIP3L, VAMP2, SCAF4, MFGE8, CYP46A1,
EP400, IGSF22, CHRM1, TRPM2, PHYHIPL, TMEM92, LZTFL1, RIC3, LRBA, RMND1, GATD3, PRRC2B, JSRP1, LRRK2, ISCA1, HAUS3, GUCY1B1, ITGB8, ZBTB3, ITGA2B, DCUN1D2, TEX10, GPR160, RITA1, MLXIPL,
RTL8B, CCDC88C, MGAT3, PRMT7, BCAS4, CBX4, FAM168A, DNM1L, KXD1, IRF1, NUP160, TMEM53, ONECUT2, STXBP3, HNRNPH1, LOXL4, ING5, LRRC3, ACTL6A, KCNN3, KIF27, ATF1, CHCHD5, SHLD3, NKAIN2,
JRKL, HGS, ZNF567, HRC, HPS1, HSPA1B, OSBPL8, FMN2, IGFBP3, GDNF, RBBP6, MYO5A, COX16, TACC2, KLHL9, SLC6A12, USP33, LAGE3, GALNT16, ENTR1, NR2C2AP, TRAF6, TRAF3IP3, GALNT9, SOWAHA,
MTHFD2, TOX3, SPHK1, LFNG, JMJD7, SORBS1, RAP1A, AKAP1, CHADL, CSK, FBXO2, JAK1, ING3, C6orf47, ARF6, ZNF579, ALDH1A3, PLPPR5, MED12L, KATNBL1, TPRG1, PSMD6, H2AC21, COG2, PAPOLA,
GPRASP2, SEC11A, FOLR3, IPO4, METTL25, KCNH4, RPS26, MEFV, WNK2, ZSCAN32, GSTA4, RPL19, POP4, FAM13B, SNAI1, FADS6, SLC16A3, SRSF12, MYBPC1, TNFRSF13B, HERPUD1, KTN1, NXT2, IL4I1, KLK1,
CNPPD1, ZNF319, PAOX, NKX6-2, PTPN14, NDST1, TBC1D1, IGFN1, GFI1, SEMA7A, ERO1A, PPP6R2, MYO9A, BAIAP2L2, CATSPER1, CLK4, RNF139, HIGD1A, TRAPPC2, ZNF222, WNT10B, SLC30A2, RNH1, FBXO42, EPS8L3,
UBE2Z, NMNAT1, EXOC5, NDNF, BTF3L4, AK6, PGP, ZNRF1, NDRG1, C11orf65, SPRING, BRPF1, ATG4D, PPIF, FTH1, KALRN, ARSG, FMNL3, CENPT, SLC17A5, CASP9, ZBTB7A, EPAS1, SYNCRIP, CASD1,
CPNE5, WBP4, NOP2, GLB1, IFT88, THSD4, RPS6KC1, ARL2, ATOH8, NEK6, ZFPM1, COL6A2, GTF2IRD2B, TTC14, PABPC4, TNPO1, ARHGDIA, EEF1E1-BLOC1S5, MTHFD1, ZNF630, C5orf47, ZNF420, MTSS1, PLXNC1, SH3GL2,
TUB, BECN1, SSC4D, TXNDC11, FHOD1, CCDC34, CCDC200, ZNF426, PPP4R2, LHX4, RNASEH2C, ACE, MMP24, PDE2A, LMF2, RNPEPL1, CNP, ABCC3, SORL1, TESK2, TM9SF4, ZNF394, ABCG4, C12orf42, SMIM29,
FRG1, ERBB3, GPR157, MARCHF4, PLEC, CNST, CEACAM7, SMAD1, SAG, MAP3K12, VCAN, IL34, ST3GAL3, SLC35F4, ZNF780B, ANKH, FAM171B, DLGAP2, PAX7, HSPD1, ITPRID2, PMEPA1, PABIR2, GRB2, CR2,
MC3R, ANGPTL4, ZDHHC16, ANKRD36B, MCEMP1, FAM193A, EOMES, FBLL1, YWHAQ, RRP8, RAD52, UPB1, EPB41, ADAMTS17, WASHC2A, TAF2, FAM32A, SEH1L, LAMB2, TRAPPC1, SPRTN, ETFDH, MARS1, PRDM5, PEX11B,
HOXA7, TMCC2, SELE, FOXO1, NIT1, ZNF17, ANKRD31, PISD, SUZ12, CAMK2A, GCAT, DEFB123, ZNF274, DSP, ANXA5, LIN54, ADAMTS6, ZNF114, HEATR4, GBX1, SNRPD2, RBM5, MYO10, ZC2HC1C, USP51,
FBXW11, MRM3, NAA16, WDR31, VPS51, TBCB, SLC35F6, XRN1, PTGER3, RAPH1, ARFIP2, PFKFB2, PCK2, NDUFA5, C1QB, DDX59, HMGA1, THOC6, CHSY3, RPH3A, DNAAF6, NTSR1, NIBAN2, ADCK1, ZNF423,
HOPX, STOML1, TSLIG3C, ABCA2, RPS11, TFDP2, CHEK1, ZNF70, SLC10A3, ACAN, ERCC6, SHISA5, ADGRB3, TET1, SFXN4, SOAT1, PKM, RABGAP1, SUPT20H, PDCD2, NTF3, RLIM, KLHDC8A, HLA-DOA, CEACAM1,
TMEM69, TDRD3, KCNH5, FAM234B, SERTAD4, ANKRD35, SLC20A1, MCAM, PLA2G4B, CBX1, TMEM102, SLC37A1, CNFN, MCOLN2, HACL1, C4orf33, SFXN3, ZSCAN12, PDGFRA, TDG, DNAJC7, CALM3, PLTP, USP27X, NKAIN4,
RNF115, NAP1L3, RAD9A, MAP3K8, TPRKB, IRX5, MVK, MRTFA, DCLK3, PLPP4, SFR1, ADCK2, GRK6, ZNF221, ATXN1, GRM1, RBM15B, EXTL2, NAA10, SLC6A13, TMEM154, ATP6V1H, GMPPA, PDE5A, NTNG1,
SYT17, TMEM203, SLC33A2, HDAC11, CENPI, PPFIA2, LGI3, THOP1, ADCY1, SIAH1, SCARF2, MAPK8, BDNF, ATP6V1A, MSI1, GTPBP4, LMO1, POLR3K, RPL29, ELAVL4, DNAJB2, BAZ1B, CA14, ROCK2, ORMDL1,
RRM2B, MYH3, HMX1, SFMBT2, USP28, UNC5B, MCCC1, FKBP7, TPCN1, TBCC, EHMT2, SAMD11, YY1, MSH6, RPS28, ZNF461, PAX6, CENPQ, NPEPL1, NOTCH1, SUN1, COL22A1, TVP23B, YPEL1, MTDH,
DNAJC10, SNUPN, NDUFS3, TRANK1, SCG5, RGS3, TVP23A, TNFRSF1A, LIPE, PTMA, ESD, STARD3, CYP2U1, SLC12A9, LAMC1, SEMA6A, ABCA3, KLC1, ANKHD1, SELENOK, GSTO1, PHF12, MYL6B, CNN3, DCK,
TMED7, ARHGAP44, MED26, ZDHHC18, ARAP3, PXDN, TMEM39B, CCDC74A, CELSR3, SCOC, IGDCC4, CYB5R4, SMIM24, MED23, ZSCAN21, KLRG2, ZNF142, HRAS, TET2, PCMTD1, ZNF749, DGLUCY, ETNPPL, SF3A3, CDC25A,
GANC, ZNF321P, HACL2, NCR3LG1, KHNYN, CTNNAL1, RINL, INPP5K, ZNF281, RAI1, TBCK, HEXB, CAGE1, RNASE11, ASAH1, CIMAP3, POLR1H, GPHRB, NUP93, PMM2, BTK, STXBP6, MTG2, PDZD9, SYNPO2,
APOL3, UPF2, UNC45A, EIF4EBP1, ACOX1, BANP, KIF23, MANBA, RGS14, ATPAF2, SLC27A6, SRSF11, BRS3, MLST8, RBP7, KPNA3, MRPL12, PRPF38B, PYGO1, RHBDD1, LOXL2, ZNF239, CFAP53, GPR21, CCL8,
PIANP, KAT14, UQCC3, ELK1, ZER1, ARHGAP18, SLC35F1, GON7, CDH8, RASSF4, S100B, GNAI3, PRUNE1, JMJD4, DOCK10, ZFP69, CNNM2, VWF, AFG3L2, FAM117B, PRICKLE2, AQP10, DUSP10, SAPCD1, C8G,
SOX12, HSP90AA1, ABI3BP, PODXL2, FAM13C, PSENEN, UBE2J1, TNRC6A, RBBP8, TPP1, GEM, FAM174C, MRPL20, ADAM29, RAB3D, CLDN7, RGS12, KIF17, NFKB1, TAGLN2, TRAPPC12, PMPCA, PZP, IMMP2L, MICU1,
GRAMD4, TBL3, MPP7, RPL23A, PPP2CB, ARHGAP24, FAAP20, SP9, ARF4, STAMBP, ENKD1, MMP23B, GABBR2, OSTF1, EGFR, UXS1, DHX35, MAPK8IP2, CHRNA3, CAMK2D, UBE2L5, DNAH17, ZBTB45, MRPS7, KCNF1,
STIMATE-MUSTN1, UBE2O, XRCC3, BAIAP2L1, COG8, SYT6, KIAA1143, ACD, PRMT2IP, FPGS, MAFF, SLCO4C1, CLIC1, GFM1, RO60, ADIRF, ACTB, OLFML2B, HIF3A, FBXO4, DHDH, COX10, CSPG4, SMAD3, PDHX,
PLD4, BAK1, ATP5MJ, PACS1, RANGAP1, EIF2AK3, ZBTB32, TOMM6, GGN, DCTN4, TEAD4, ACIN1, ORC5, HSD11B2, ORC3, FAM227A, RBM20, NXF1, ZNF786, EFNA5, PSMD13, CDYL2, HINFP, SRR, BRD1,
FUNDC1, ADAMTS12, NME1, SELENOS, TUBA1C, OST4, ZNHIT3, STARD10, DHX15, CCDC6, SERGEF, SNX30, LRRC47, COL11A2, KCTD10, AMOTL2, CHP1, P4HB, PTGS2, SLC22A4, ATP5ME, CISH, MIPEP, RABGEF1, KIAA1328,
NPTN, GULP1, TSN, SH3GLB1, TEKT3, CIROZ, FGF19, DPY19L3, SELENOO, C11orf97, TRAV2, WNT2B, GLB1L, PPP1R27, HTATSF1, CARM1, SYT3, LAMP2, ZBTB18, SRPRA, CCNA2, SMARCA5, PBK, TRIP11, SARS1,
LRIF1, TENT5A, PPIL4, NABP1, MYO15A, FBXO15, LMF1, DYNLL2, ALDH3B1, NID2, CYTL1, C9orf72, CHRNE, MEOX1, FEN1, GABRP, KRT71, PYURF, DMWD, PER1, DYNLT4, ZFYVE19, SF3B2, ZNF320, PHYHD1,
CLDN12, RIBC1, UCHL3, ATP5F1E, CLIP4, EFHB, PTGDS, MOGS, NOXO1, MALT1, CHMP4B, MMS19, MRNIP, TTLL8, DNPEP, RUNX1, ATAD3B, PITPNM1, TMEM254, EFCAB5, GVQW3, MMADHC, GRAP2, HEG1, DUSP18,
SHH, TBC1D8B, THAP2, MRPS28, LYRM9, UBA7, CHL1, CNOT9, TUFM, DNAJC4, RUNDC1, RILP, RIGI, ERICH5, UFSP2, ITIH3, USP16, TXNRD1, QTRT2, LIN9, TMEM184B, PRKDC, DGKD, TEX53, ALDH18A1,
ENTPD5, NAT14, POFUT2, TAPBP, LY6D, FAM120A, SNCB, SLC2A3, BMPER, CDC42EP2, TRAJ22, TIMMDC1, EIF2AK2, APBA1, CCND3, TCF7, TM9SF1, IGLV2-8, SCN4A, DDX24, CKB, VPS41, BCL7B, ZNF143, SMG8,
BCKDHB, MSTO1, ZBTB14, SNAPC3, DTX4, BMERB1, KRT15, MVB12B, EIF3F, ACTR10, POLR1A, LYRM1, CCT8, ARPC2, TNFRSF9, DNAJC13, P4HTM, IGLJ6, AMBP, FARP2, NR2F2, ATP6V0E1, CXCR6, E2F1, CTNND2,
TIGD3, MET, CYP2B6, ATP6V1C1, LUZP2, HMGXB3, FOXD4L4, PLGRKT, THEM4, STMN3, COPS5, EFL1, ASF1A, ZBTB1, TTC24, ELAPOR1, MTMR10, VPS18, CHAD, SLC29A2, CXXC1, DHRS12, RPL38, EPHA7, TTC31,
CDC6, MFAP1, CEP152, STAT3, ATP6V1B2, ASCL1, LCA5L, PDIA4, DYNC1LI2, CCDC106, APLP2, TMEM45A, NDUFB11, RNF123, ADD2, GFER, ABHD8, DNAJC28, PROKR2, MGAT4A, H2BC26, SDR39U1, FAXDC2, TUBA8, TUBB,
FAM76B, ATM, NDUFS8, RBM4, GID4, SLC20A2, UAP1, ARPC4-TTLL3, FAM161B, DACH2, CREB3L1, BCL2L14, API5, NMNAT2, ADD3, DTWD2, SMURF1, NEUROD4, C15orf62, ARNT, ZBTB43, UBC, RNF31, SLC52A2, OASL,
IFI27L1, TPRA1, KPNA2, RHOB, ZSCAN31, NUDT4B, STXBP1, LATS1, PLEKHM1, RPS9, PCYT2, FXYD4, RDH13, SNU13, TBX2, AP2S1, ST8SIA4, CYP27B1, GHRL, NFASC, RPL9, CFAP36, MAP3K7, POLL, STK16,
ZNF736, CS, CPD, RPS6KL1, INSIG1, NOP16, LGALS3, USP4, GMNN, ZNF28, AXIN1, BEX1, CMBL, BAP18, TMEM52, MYH10, PFKFB1, CCT5, EIF4E1B, CCDC91, HERC5, PFDN4, ADARB1, ABCF1, GRM2,
MAPK9, TFG, C20orf141, SLC6A2, SPOCK2, SEC23IP, FAAP100, COMT, SRSF10, C6orf89, CFAP298-TCP10L, STOM, SOX3, SHPK, MARCHF11, KRTAP5-1, GNG4, WDR59, MUC4, SLC8A1, NDUFAF8, MAPK12, SMARCD2, PRC1, ASB13,
TMEM184A, SFXN2, RBIS, G6PD, CYP26B1, MARCHF8, CR1L, RTKN, RANBP2, ILKAP, TCEAL7, CYFIP1, VEPH1, SLC45A1, RNF38, HSF1, ZMYM5, STRN, GABARAPL2, ST7, ZNF26, NBEAL1, PRKCE, TMEM37, SLC46A2,
CCK, ADGRD1, ANAPC11, SPTSSA, STX2, DDIAS, LMNB2, NR3C2, NXPH4, RICTOR, ZNF517, EPHA2, BARD1, LYRM7, TMSB10, MAGI1, TTLL1, ATL2, GABRA4, DLL1, ZNF416, MIXL1, KLHL42, SRRD, CTXND1,
TRIM72, SLC35B2, GNB1L, NUCLEOLIN, CCDC169, EPC2, ANAPC4, PLD1, CABYR, CUL7, NDUFV2, ZNF569, NECTIN4, HS3ST3B1, THEM6, CRIPAK, NPAS4, ARHGAP21, DLL3, HNRNPF, RPA3, GNPNAT1, BTBD8, TAB3, GALNT6,
GEMIN4, SEPTIN7, BBS2, GGCT, HIPK2, CFAP58, ATXN10, LGR4, CCL25, MX1, NEBL, TOPORS, TTYH3, ATP5MC3, VIPR2, CHCHD2, SGO1, LBX1, TBC1D10B, NFIC, HLA-DPA1, SURF6, CCSER1, THBS2, SULT1A2,
CTXND2, SPMIP4, RAB26, SLC35E2B, RARB, TMEM9, ZNF277, SYF2, CADM1, RAB21, HDHD5, SLC36A3, FGFR3, IMPA2, FARSB, GNA11, LRRC15, BPTF, LRRC9, HOMER2, SMC6, GPR143, SDF2L1, GARIN5A, DLG5,
ACSS3, FBLN5, ZNF574, AARD, KANSL2, KLF10, LAPTM5, ERH, PRKAG1, MXD1, ARID5A, SKI, PUS7, CISD1, RASSF10, GOSR2, GLRX5, TAGLN, DROSHA, SLC35E4, COXFA4L2, SPTBN2, PUF60, NUDT3, R3HDM4,
SLCO2A1, MALSU1, SVBP, OCEL1, KCNA3, CFAP52, RFX5, ATP1B4, WFDC3, RNASE8, SETD4, NCOA6, C1orf56, PDE6D, LIN52, C10orf67, ALMS1, DEGS2, ICA1L, PFDN1, RPL17-C18orf32, AGGF1, GNAZ, MAPRE1, CCDC159,
ZNF224, PRADC1, CYP4F22, TRIT1, GALC, MYO9B, BTC, EIF4G3, WDR24, UFL1, TOE1, FBXO27, ZNF106, CHCHD7, AMHR2, TOB1, GMCL1, GOLGA7, PGBD3, HNRNPUL1, HUWE1, FHIP2B, RUVBL2, HYLS1, NCAPG2,
ETAA1, GPN2, CTC1, GPR83, CAV2, IKZF3, ILDR1, CDCA8, AIF1L, C1orf105, FNDC5, FILIP1L, ARFRP1, PCDH10, MFF, BCL2L1, ZFPL1, GINS2, P2RX5, ARHGAP27, OPRK1, DIMT1, UFSP1, EHD4, HK2,
SLCO4A1, PBX2, UBOX5, NIM1K, STMP1, P3H2, GRIN3B, CBFB, SBK1, SUB1, COL9A3, IGFLR1, PIGL, GPR4, TAFA2, AP4E1, WDR27, URI1, ROMO1, CNTF, RLF, TRPV2, TSEN54, RTN4, DYNLT2B,
ZBED3, DAB2, MARK2, SPINK4, PHF10, PDLIM5, ELF2, IGFBP4, BTG3, NUDT21, FAM120AOS, SAPCD2, MPC1L, UTP20, EIF4A2, CDC42BPG, SLC7A3, DOK3, PPIG, CREM, WDR54, OTUD3, FNIP2, CD6, KIF18A,
CDKL1, TGFBI, PEX10, PSME2, PIH1D1, FAM89A, ADCY3, NTRK2, DNAJC8, ASXL1, FOXO3, ANKRD13A, H3C1, PRKN, LY6L, MYNN, RDX, DYSF, ITPKC, SERBP1, PPM1L, AMIGO2, RABL6, TP53BP1, MACIR,
TRIM9, DPEP1, NPL, MED29, FASLG, RAB6A, DBF4, PLXDC1, GINM1, SPP1, PTGER2, TPP2, ZNF84, FOXF1, LRMDA, SYN1, HAPSTR1, SMYD2, ZNF784, PURG, MCHR1, SASH1, BRD8, FUCA2, SLC34A3,
GPSM1, PRR34, C12orf60, WASHC4, EDF1, BARHL1, ETS2, DOC2A, ZCCHC9, GLG1, SVOP, MEF2A, GAS7, BATF3, NXF3, DENND5B, FAM187A, GSTA2, ERCC6L, CTRB2, RAP1GAP, FOXO6, C22orf31, HABP4, HLA-DRB1,
PCNP, PCGF6, G3BP2, DHFR2, HMCN1, PLIN4, NSUN4, TTPAL, GFY, ULK3, TMEM235, ZNF691, CES4A, TMCO1, MICOS10, CLN6, GNPAT, YTHDF2, SSR2, CRAMP1, FGD3, BGLAP, CLEC3B, POMP, SLU7,
CBX7, SULT4A1, PHLDB3, DIXDC1, RUMY2, PRICKLE3, PDK2, SCAND1, LMX1B, PPP1R36, RNF125, NHSL3, RNF138, STARD6, CDK18, SNN, PEA15, DTD2, HDGF, FEZF2, FANCL, C2CD2L, DGKA, PRPF38A, TRERF1,
TDRD10, ZBTB9, NAT10, CHST14, C11orf71, ROGDI, IQCC, SBK2, KCNN2, KREMEN2, TTC39B, TAF1A, IQCK, DZIP1, PPFIBP2, PSAT1, ZBTB41, NUS1, TSFM, RBMS1, PEX12, APIP, SH3TC1, UBA1, SUCLG2,
BCAT2, POLR2I, CCDC110, PAQR6, CENATAC, SMYD4, CTDSP1, SH2D2A, PROCR, NMRAL1, ZC3H14, DNAJC11, TBCA, LPXN, AP3S1, KIF3C, MRPL1, TNFRSF10B, MPHOSPH9, TLNRD1, ASB7, USP21, ANGEL2, CST4, FHOD3,
SPIRE2, SLC39A8, DDX51, NDFIP1, ANKEF1, ZNF521, PIEZO2, NTPCR, CCDC134, ASPNAT, WDFY2, CLDND2, LAMC2, ARL16, GRB7, RDH10, MAP3K10, EEF2KMT, PSMG2, NPAT, TGM2, NFATC4, LARGE1, STK32C, KIFC2,
TMEM200A, PANO1, USP7, PI4KA, EFCAB14, CEP43, DYRK3, MAMLD1, IAH1, COPS9, PLA2G6, SLC16A14, H2AX, EDIL3, SUPT5H, ZNF843, PER3, C6orf58, CPS1, DEPDC5, DPH6, NR1H4, CDHR2, TRIO, SCRT1,
LEPROTL1, TMEM43, CCN5, RNASEH2B, RNF39, KL, QRSL1, AAK1, C2CD4C, ZNF358, PLXDC2, CCDC183, SLC44A3, ANO9, HPS5, MDFIC, KLHL26, PSMC6, CYB5R1, NLRC3, ZYG11A, PRR14, SULF1, RWDD1, PCGF2,
HMMR, SYT12, BAIAP2, USP5, MFNG, SLC35B1, SLC5A6, EXOC3L4, NELL2, CYSRT1, IDUA, ACP2, ATF7-NPFF, IRF2, MMGT1, CREBBP, ANKHD1-EIF4EBP3, CNIH1, TRIM2, NDRG2, MARCKS, GIPC2, LGALS1, GPC3, MGP,
SLITRK5, PROK2, GUF1, FASN, NNT, TJP1, PPP1R12C, XRCC1, TIPE1, MED20, SLC22A5, CSRP2, SYNJ1, LMNTD2, ANKZF1, PTPN11, KLF3, HGH1, S1PR1, CALR3, CNPY4, TPBGL, N4BP2L2, ANO2, PLPP2,
PIGT, PLAG1, HERC4, SLC37A2, C19orf33, LRPAP1, LDLRAD3, CLU, MATN3, KLF11, TTC12, TXNDC17, CTNS, KDM2A, PLK3, CLHC1, TNFSF14, DDO, ZNF41, SPESP1, NDUFB5, SLA2, POLR1E, PRR16, VIRMA,
DESI1, PDGFRL, CPNE4, VEZF1, KIF1B, GJB4, NMUR1, IL15, KCNK4, INAFM1, CHD9, ATG2A, PAIP1, PRKAR1B, PIGX, CFB, LRRC59, CDK9, RPS6KA3, WASF3, TIPRL, RPL37, TMBIM1, HDAC2, NAP1L2,
THAP7, SIGLEC10, HAS3, LENG1, PLK4, AKAP10, RAB5IF, WASF2, ATP6V1G1, ARHGAP45, CNOT7, TICAM2, S100A13, ALAD, SNRNP70, RAB4A, BRSK1, DERPC, AFTPH, NUP50, CEACAM6, IGF2BP1, IPPK, METTL2A, AMACR,
ZXDC, RPRD1B, NEK9, SYNPO, RHBDF1, FTSJ1, KLF2, ETV1, RBM12, COL4A4, TONSL, ANKIB1, ITPA, PTPDC1, MRPL45, ALG9, BZW1, EIF3M, TCF7L2, SKA3, EIF3B, SLC25A19, ASPSCR1, RPRM, TNFRSF11A,
ZSCAN22, LOX, GNB5, SLC25A23, NAXE, HES7, GRHL3, NHLRC2, IL17RD, ZKSCAN1, CCDC38, RASEF, TEX9, CCDC33, SPMIP5, DLGAP1, ATG101, C10orf53, GALE, VAX2, STK17B, SYCP2, TTLL2, NECTIN3, NPFFR1,
EBF1, LHFPL3, CARMIL1, FASTKD4, PPP1CA, EXOC6B, MAP4, STAT5B, KAT2B, CHST12, SLC35A1, ATAD3A, PSME3IP1, TBXT, HDAC4, ESAM, SFI1, MND1, PEX26, BNIP3, KLHL25, TFAP4, PTPN2, LAMA4, FCHO1,
ANKFN1, SLC5A1, TLCD1, RAD51AP1, GMPR2, KLK4, RUBCNL, S1PR5, AOC3, FAM110B, SEC14L5, ZNF573, TYK2, IL12RB1, SLC25A11, ARL8A, PKDCC, NRROS, PLEKHO1, SGCA, SNPH, PTPRF, PDIA6, ACAP1, CCM2,
PRMT1, B9D1, LIN28B, AGBL5, DDOST, PDPN, DHX9, SFT2D3, FOSL1, RPS24, ENTPD7, ACOT11, DIPK1B, SLC9D1, HOXB5, IRAK4, SRRM1, PARD6G, MEN1, EFCAB13, EID2B, ATP6V0B, KRT10, MRPS9, STOX2,
NSA2, SCAND3, DOP1A, PEPD, RCL1, GNB2, PABPC4L, ZNHIT2, ACAP2, ZC3H10, CTU1, TMEM220, FHIP1A, PGK1, LLGL2, MAEL, OAZ3, AFG1L, SLFNL1, MCM10, HOXB9, AKAP9, TRIM59, ATXN7L1, RNFT2,
MAG, LRRC8E, TLR10, ABTB2, POLR2D, MTERF3, EXOSC7, KDM8, ZNF576, PSEN1, PRR14L, NHSL1, SNX7, PALM, TERB1, XPO6, NSMCE2, MVD, ATG4C, AQP7, CRIP2, RBM11, FGD1, DACH1, LEMD1,
TRMT9B, IKZF1, RBFA, KCNQ5, KCNQ2, PLEKHA1, CHKB-CPT1B, RASIP1, SLC25A29, FAM131B, RTN2, AFF1, WWC2, LANCL2, MRTFB, VTA1, AMPD3, LMAN1L, CDC42BPB, RPP14, SHISAL1, CTSW, CCT7, HGF, LRIG1,
JPH4, SRSF7, CHMP5, FGFR2, DLX5, NAA50, CARMIL3, CD47, SHC2, WDR62, ADCY2, SLC12A5, OTUD7A, NSL1, ZNF547, HACD1, EVA1B, PPM1K, TASOR2, DAGLB, MAPKAPK5, UBE2J2, PLCL2, CCDC28A, PLEKHG4,
ESR1, DCBLD2, FZD8, DDX56, ABHD17B, RHOT1, SUGP1, SUDS3, KHSRP, SPACA3, CCDC102A, TRIM3, RETREG3, SWI5, TAB1, CHAF1B, PFKL, ADGRG2, FBXO16, SLC25A33, ARHGAP40, GLDN, XRCC4, IL10, SLC2A9,
RAX2, OARD1, TTC38, IL12RB2, IDH3B, GRM4, TMEM120B, TACR2, CCDC150, NDRG4, PDK1, MAF, SLC38A12, PADI4, PAK1, LRP6, TOP1, KCTD16, MDM2, PAICS, UROD, CNKSR1, CDCA5, RTL6, NOCT,
PRDM6, SRFBP1, UNC80, SMIM10L2A, DPYSL3, SPATA7, PSME3, CBLN3, NAA30, POLR2J3, ZNF57, NDC80, RAB11B, TRAV12-2, AKIRIN1, ZNF232, SPART, GSTP1, VSIR, BAIAP3, KLHDC8B, CSTF1, OLA1, P2RY6, RHBDD2,
MED28, SIX4, RDM1, ATP8B1, ARHGAP11B, CLP1, SNRNP48, YTHDC1, TINCR, ETNK1, ALDH8A1, RNF19A, PCDH7, ACY3, AK9, CTSZ, NAF1, SRSF2, SMOC1, PAX8, ZNF737, RHOG, JADE1, IL17RC, LARP7,
DMC1, CYTH2, LBX2, SHANK1, LCMT1, GLRB, WNT10A, BEX4, DDX20, PIP5KL1, VAMP4, SERPINI1, ATP12A, ENO2, RPF2, TATDN3, JKAMP, NUP188, TMEM191B, RBPMS2, GJA4, PDXDC1, CIMIP2C, HDAC5, CACNA1A,
MCM3AP, ARMC3, MRFAP1L1, OSMR, ESF1, SLC7A2, DENND1A, SMIM43, LRRC23, CSHL1, DCTN5, MOGAT2, TTBK1, EIF3G, CD226, MRPS35, HNRNPR, HMGN5, ANXA3, WNT5A, LURAP1, TRIM65, RAP1B, RSAD1, ZSCAN18,
BCKDHA, CCDC86, PROC, SLC36A2, IL17D, ATP2B2, RBM7, BANK1, TTC27, GEMIN5, NEK2, TUBG2, LAMB3, FAM47E, AOX1, TMEM108, CCDC171, CCDC186, SLC9A2, B4GALT7, IL11, POFUT3, ME1, MGST3, MAVS,
CASKIN2, TSPAN12, RHEX, PRR12, MATR3, MEST, ATP5MK, UBE2R2, ODAD2, CTDNEP1, HOATZ, CCNE2, RNF208, PRKCB, ZNF251, RNF217, DEPP1, EBF3, CPSF1, MRPL15, B3GALT4, ATP2A1, FAM3C, GTF2A2, CNNM4,
CTIF, PSMA2, ACO1, TMEM141, SMTN, CCNJ, SRRT, CKAP5, ZNF10, STAT6, KCNC1, ADA, ADAM22, TMEM74B, ANKRD27, TNXB, MGRN1, DRG2, WDFY3, TNK2, MED18, BAZ1A, AARSD1, KCTD18, FBXL2,
METTL2B, GPI, CFAP20, TP53RK, NR1H2, SLC15A4, CD9, BCL11A, SPAG9, COL11A1, ANO7, KLF13, HAT1, TSSK3, C2, ALDH16A1, ZNF428, ERN1, ITGA6, PVR, ARVCF, WNT6, PLSCR4, MICALL1, COX4I1,
HSPA5, VMA22, TNFSF13, OSBPL7, UQCRB, LRRC20, PTP4A1, POLE2, PLEKHM2, NEDD1, PRSS23, MRPL9, RPS13, FAM50A, CHRDL2, S100A4, INVS, DDX39A, KCNK15, ANKDD1A, ARFIP1, SCYL1, CYP11A1, CD7, TTI1,
PIP4K2B, CD37, ARB2A, LGALS13, CLEC11A, FTSJ3, CLK2, TOMM20L, E2F6, CA9, CENPBD1P, CYP17A1, DDHD2, NGFR, GPX3, DNAAF10, PCYOX1L, STMND1, STIMATE, OXNAD1, MUCL3, BMP8A, LSR, KCNJ10, NDUFA10,
WDR86, ZNF709, STEAP3, C16orf89, GDF6, C11orf52, SIRT2, GPN3, MYL6, OBSL1, DOK2, TRIM63, GTF2H4, RAMP2, NIF3L1, NCOA7, PUM3, MITD1, PPP1R9B, AP3M1, CYB561D1, ZNF441, PLOD1, ETV6, FLYWCH2,
ATXN3, MIER2, SCP2, HOXA11, SLC30A10, ARHGAP33, PTGR2, ZNF610, SLC31A1, IKBKB, OXCT1, KATNA1, SAAL1, PHTF1, EXO1, RANGRF, MAFG, ALG3, PTPN23, RAD9B, DRAXIN, RAVER1, DOCK3, DEFB124, PTCD2,
ZBTB4, WASF1, EIF3K, SMIM7, FSTL3, VLDLR, RWDD2A, MLEC, ROBO1, GOLGA7B, CD44, IGLV3-12, ARHGEF10, ZNF850, AK2, IWS1, HS3ST5, SSTR2, RAB24, PRDM1, ST6GAL1, LGALS2, MNAT1, UCMA, SUPT4H1,
TRIM27, KATNIP, TDRKH, ETNK2, CBLN2, GALNS, SBSN, TMEM129, PPP4R3B, IFI35, CEP68, RETSAT, ZNF417, NLE1, PRR3, DACT1, PLAAT3, ST6GALNAC2, ALKBH8, CDH15, ZNRF2, PPP1R2, AMDHD2, ADAM15, BTAF1,
TMEM176A, MTG1, MLLT3, UBE2E3, LILRB3, ATP2C2, SMAD6, ZNF536, WDR73, EHBP1, KCNJ5, ZNF845, MT1F, MUTYH, PNMA5, SLC25A28, ZNF837, OPRD1, FLCN, ZCCHC18, PRMT3, ATF7IP2, RHOBTB1, CRIP1, WDR76,
POGK, AREG, MANF, C14orf132, PLCXD2, FPGT, RAB3IL1, SH3PXD2B, DLGAP5, TSEN15, MYO5B, TM7SF2, CEBPG, UPK2, RNF114, ANAPC1, NUDT9, SLC25A20, RECQL5, RTF2, CRACDL, ARF3, VPS26B, UBR7, PHYHIP,
TMPRSS4, LRP2BP, CERT1, ATP2B1, GDAP2, GTSE1, MDGA2, ADAMTS15, CSKMT, CETN3, INHA, CRCT1, SQSTM1, ZNF544, NKAIN1, KIF13A, TRMT1, SUFU, RIDA, RNGTT, SOCS3, ADAT1, SLC22A11, AGFG2, EOLA2,
ZBTB34, DYNC2LI1, VSNL1, RASA4, ZC3HC1, GALNT7, RNF214, DYNLL1, SENP2, PPIB, TSPAN11, PPM1D, CCDC124, AKAP12, MYSM1, NRXN2, CDK6, CASP3, L2HGDH, ABCC4, RPS12, DDX3X, ZNF160, XRRA1, B3GAT1,
TSPAN33, CDC14B, GRIP1, IBTK, LMO7, XKR8, MRPL43, RUNX1T1, GLYATL1, FOXP2, RDH11, ATP6V1G2-DDX39B, ELMOD1, UTS2B, TNFRSF13C, ACYP1, NFYB, BTG1, PIK3C3, OXTR, KIF21B, CERS1, CEP104, NLGN3, TBC1D13,
YIPF7, TCIRG1, MGST2, SYPL1, CHST3, TMEM196, CCDC88A, UBE2F-SCLY, DNAJA2, NFIX, OGFOD1, RETREG2, GDI2, TMEM221, HDLBP, TLE2, COMMD3-BMI1, STON1, CENPX, LGALSL, GTF2E1, NTAQ1, ATF6B, C14orf119, HNRNPLL,
DBNL, OBI1, KDM6A, TNFRSF1B, TDP1, RPRD2, CYLD, SLC25A27, NKIRAS1, TIMM22, SPMIP8, AQP11, PHF24, SHQ1, ANK1, UBE2A, FAM174A, ZSWIM4, SDHAF1, BTNL8, ABR, IQCF3, LTK, GUCD1, SLAIN2,
NCBP1, CYP24A1, UGGT1, CCDC24, MAGOHB, RBM28, WDR17, CRLF3, LY6H, SLC67A1-AS, SLC1A3, PTH2R, MLX, KLK11, TCAP, TTLL4, KIF14, PAK4, SIL1, KAT8, FLOT1, HPS3, GSDME, OCRL, ZC3H7A,
CFAP298, TEKT5, ADGRG3, HUNK, CREBL2, SMG7, APOBEC3H, KIAA1549, GPR101, ITPR2, DCXR, TKT, SEM1, ERICH6, FRMD5, CLPB, AVEN, ZNF282, EML6, AGO2, CTRC, FAM20A, HNRNPH2, VCPKMT, ZNF280A,
RAB11FIP3, GPR3, DHTKD1, POU2F1, FMNL2, CLN8, ZDHHC11B, GPR6, PGR, FAM219B, INMT, BEND3, PICALM, SPRED3, HDHD3, HTT, GDI1, NEDD4L, SMIM15, FBRS, RSKR, HMGCS1, CELSR2, SYS1-DBNDD2, CD72,
DKC1, PLCL1, C7orf57, IFI27L2, CCDC43, L1CAM, MDM4, TBX18, RIMS1, SLC25A22, HK1, RNPEP, OTUD4, ZNF398, GINS3, SCUBE2, ZYG11B, MDH1B, TRPC5, UPK1B, IL21R, PARD3, TMEM62, CSF3R, G6PC3,
ACADSB, GPATCH3, SPECC1, ISYNA1, CFAP92, GASK1A, CABP5, CCDC102B, VPS54, NARF, HEY2, ATP6V1G2, TOMM34, PRDX3, OTUD1, PROX1, PTH2, RAPGEF6, PANK4, KHDRBS3, DMXL1, MOAP1, SELENOV, U2SURP, CDR2,
TRIB1, STX7, EXOSC1, SYNPR, LAD1, FOXN1, RPS15, RPL24, NINL, CAMK1D, TMEM127, EVA1C, CPSF6, IL17B, SPRED1, TIFA, TMEM167B, MVP, EYA2, CC2D2B, NCBP2, PBXIP1, TWF1, FBXO10, RNF183,
BOD1L1, EYA4, UTRN, PTGES2, STRN4, BBIP1, ZNF326, PCDHGA11, ZBTB44, MYH9, PPP1R10, EMID1, SNRNP40, MT1X, MMP28, CDC37, NDUFA11, PEF1, CDH16, UBR2, RHBDF2, TSEN34, PDS5B, ZKSCAN4, MRPS27,
NRSN2, CDC5L, ARHGAP25, UTP18, SGSM3, CCDC160, TMTC3, ENDOG, KBTBD2, HADHB, HSPB7, GCK, SFRP1, BORA, HSPE1, PSMB6, TRPC6, EPB41L4B, DLX4, PEX14, CDC25B, TSC2, C2CD5, CCL1, NCAPH2,
SLC35H1, ACSBG2, PAM16, CACNG4, FOXN3, VOPP1, TNFAIP1, SAT2, GCDH, EPB41L1, APOL2, CDON, TMEM144, STK36, TTPA, EIF4E2, MTLN, ZNFX1, CAMTA1, COG1, COPS3, RNF220, CTNNB1, ERVFRD-1, SLC35D2,
USO1, DTYMK, LSM2, DICER1, ETV4, BTN2A1, PEX7, ZNF229, NCR2, HTR7, SLC25A10, ARFGEF3, SPAG1, CUX2, PLD2, LINGO1, NPPC, NT5C1A, AARS1, MINK1, PPCS, NADK2, RPL36A-HNRNPH2, NCOR1, FBXL16,
MAML1, RALGPS1, YIPF5, ARID1B, WDR6, GMEB1, CA13, CDC42EP1, TLCD3B, NET1, GSTA1, RBM14, MAOA, EIF2A, RTN4R, NDUFAF2, TCF25, MSANTD1, GSTZ1, TSPAN14, SH2D5, FGF10, PHB1, ASCC1, ARID5B,
RESP18, TIMM23, ARHGEF15, ATXN2, NEO1, USP44, TPH2, CUL5, FGF12, KLHL27, RAP1GAP2, STIM2, DEDD, NXPE3, TUBGCP2, HJV, ADAMTS4, NFKBIB, GPNMB, SEZ6L, BTG2, IQANK1, GDF9, PSMC5, TOR1B,
C2CD3, BRAT1, LIPG, TMEM11, TRNAU1AP, YIPF3, ATP6V1D, LIG3, REXO5, PANK3, HS6ST1, MAN2B2, CKS1B, IGSF11, AGTRAP, ZNF566, RSPO3, HACD2, GPATCH11, DAAM2, GNG7, BIRC5, SCARB1, PJA2, CHD5,
SEC23A, SULF2, TAX1BP1, UTP11, ENTREP1, NUMBL, PLA2G2F, SDF4, ZIC2, DAPK3, EXOSC6, PRSS16, RNF11, RTKN2, PPP1R3F, DHODH, ZNF800, PHLPP1, PSME4, APOBEC3G, PALMD, AGBL3, URM1, ALG10B, PIGBOS1,
ADAMTS5, MAP3K4, ZNF66, ELOF1, SCML2, HOXA1, IFIH1, LEMD2, CXCR2, RAB2A, ZNF185, ADCY5, MLH1, CAMKMT, TGIF1, CENPL, NPHP3, FAM222A, ELOVL4, HDIP1, TMEM121, AIFM3, UPP2, FN1, MCUB,
PRKAR2A, GPAT3, KCNJ6, WNT11, RC3H1, CERCAM, LRRC75A, ANKRD50, POU2AF1, LRPPRC, AAMDC, HSPB2-C11orf52, ST3GAL4, IGF1R, CD101, MOB3A, ZNF488, PEX39, EMC9, CDHR3, ABHD17A, SSNA1, HSD17B6, ZBTB46, HELZ,
USF2, MDFI, TP73, CCL17, IL1RAPL2, MIEF2, JADE3, HGSNAT, RAET1L, IL1R1, DNAJC16, C19orf73, CACYBP, PPEF1, ZNF444, AP1G1, RFT1, FRMD6, MPRIP, KCNAB3, PSMD8, HAUS4, ZFP90, ENOSF1, PROSER2,
RIPPLY2, CFAP300, RORC, BHLHA15, ABHD16B, SPOCK3, GYS1, HMGCL, RAB10, APTX, KLHDC3, SYNE2, CD69, C16orf95, C22orf39, REXO4, ZNF721, NBAS, TMEM63A, TAF7, CHAC2, PLIN5, SUPT6H, ADI1, PEAK1,
CLIP1, CD55, PRTFDC1, OSBPL6, DDX1, JUN, CAPRIN1, PEX2, DIS3L2, CZIB, CHST13, PANK1, IL1RAP, PLEKHA8, ENO3, TMEM160, NUDT15, NTN4, DCAF16, CRIPTO, RPUSD1, KCNA10, TMEM87A, HELLS, USP54,
CAPN11, TKFC, KIAA0040, COMMD9, RBM3, GALK2, CACNG7, CMTR2, MON2, TMEM126A, MRPL2, ZNF256, ZNF268, RREB1, GRIA3, TSG101, MYL12B, CD160, CLSPN, GLI3, ZNF808, CSNK1G1, ZDHHC19, PTPN7, MRPL30,
WIPF3, ADCY4, ARNT2, TMC7, SLC45A4, SKAP2, EPHX2, FOXRED1, GTPBP3, EPS15, KCNT1, NDUFA8, AEBP2, DGKI, PIM2, A1BG, SLC38A7, MPHOSPH10, THUMPD3, FOXJ1, LRCOL1, HRH1, FBLIM1, EIF2B5, ATG12,
CNR1, ZBTB17, RESF1, UPK3BL1, CCDC9B, MAP3K3, PLPP3, DTX1, AMBRA1, SH3BGR, ATP5IF1, GPX4, PBX1, UBE2D3, IMPA1, HVCN1, PRPF19, REEP2, CARS1, RAB6B, DHX37, ATXN7L3, EPOR, HIBADH, FGF9,
GJB2, MATK, FAIM2, TCEA3, KIAA0586, GABRB2, RAB15, PHTF2, LINC03040, SHMT1, EIF5A, HNRNPL, PLEKHA4, VWA5B2, TUBA4A, NRIP3, ANKRD39, ZNF35, TOP2B, UBR3, SLC48A1, COPG2, TENT2, QKI, TLK1,
FUBP3, TBC1D16, LMO2, ITIH5, HNRNPM, SKP2, ZNF793, GOLGA6L2, DHX36, ADAM23, RPIA, CNOT4, OXR1, CTF1, ZNF16, DPH2, TYSND1, NIBAN3, BMI1, CGGBP1, IRGQ, CATSPERG, SLC5A3, TBC1D9, CIMAP1C,
RFX3, SRD5A3, B9D2, MYB, PDZD4, TRPC1, NSFL1C, CCDC197, VPS45, PGAM1, TRAF3, ARID3B, ARHGAP10, NEIL3, SOST, ZNF213, PIF1, TMEM201, MSANTD2, SSB, GPR63, LMCD1, TERF2IP, LARP6, ALX1,
AP4M1, SH3BGRL2, NUDT8, NUBPL, ABCB6, GXYLT2, NRM, OAT, BCORL1, YJU2B, FAM120B, MRPL36, DNAJA4, UBE2K, DNAJC1, STX5, PIBF1, LCOR, CDT1, FNDC7, UXT, CASK, RAB5C, CREG2, TRMU,
HHIP, KCNE3, CD109, PRM3, NLRP1, DHH, TRAPPC2L, SLC6A7, SLC9A3, MRPL50, TMEM245, ABHD11, SERINC5, SLC38A5, GALNT11, OPTC, RBPJ, CYREN, VSTM2A, VEGFC, C19orf53, JMJD6, R3HDM2, TFPI2, AQP1,
SAP30L, ACVR1, SUSD4, CRPPA, ARL5B, CNTROB, DUT, GSR, XRCC2, C6orf62, GPHN, TBX3, SNAP47, PSMB8, EPB41L2, AKT2, GKAP1, AANAT, PRKACA, DECR2, POLR3A, L3MBTL4, RACK1, VAMP7, GPD2,
JAG2, PRRC2C, RBM45, DDX31, MBTPS2, GCFC2, UTP3, CCDC117, PDAP1, HOMEZ, SLC35D3, RCHY1, TACC3, WDR1, PAH, NAA38, TSPAN31, FXYD3, CENPO, P3H4, ERRFI1, PDE10A, LMNTD1, SOX6, IMP3,
COL15A1, PRMT9, VKORC1L1, RASA3, PHIP, SNX21, MYLK, ARHGEF26, CDYL, LOC102724594, NF1, MAT1A, MRPL44, OSR2, RANBP10, CARHSP1, SRSF1, CYTH1, CACNA1E, RORB, HYPK, MEF2C, SPG7, EIF1AX, ATP6V0D1,
ZNF382, RAB36, SRRM3, NHERF1, SPTSSB, SRBD1, PEX19, RMND5A, ADCYAP1R1, ZNF8, KNOP1, H2BC13, C17orf113, HHIPL2, MATN2, ASH1L, QSOX2, ESRP2, SNAPC2, CFAP73, ING2, SLBP, ADAMTS9, METTL8, SIMC1,
ADAMTSL5, SLC27A2, CXorf58, TIAM2, GNE, AGPAT1, SKA1, FSD1L, NHLRC4, BUB1B, SH3TC2, ZNF782, RGL2, HSPA13, WDR37, DR1, HYI, STRN3, PPAT, CTCF, LAMA5, GPANK1, FGF8, TIMP3, FOXP4,
HMGN1, BICDL1, C1QTNF9B, NDUFAF6, PNMA2, PLAC8, VARS1, KEAP1, IFNGR2, PCDHAC2, SCAF1, TEDC2, KDM3A, IL2RG, PSMA6, KIAA0319, THAP1, ZNF345, TMEM200B, ELP3, CDC42BPA, ZCCHC4, HSH2D, TREX2, ZNF564,
LRTM2, BCL2L13, PRPSAP2, RMI1, RSRC1, PRPSAP1, UBE2S, OCA2, BMP8B, VRK3, BAMBI, PMF1, WDR53, FMO5, NCBP3, MBTPS1, CDH3, TRPS1, RGS2, SLC35G1, MYEF2, SPRY3, IL2RB, PARK7, EXOC8,
FIGNL1, MARCHF1, MRPL41, ADGRA3, KDELR1, AVPI1, ZNF510, FASTKD2, SACK1E, ALDH2, RPL34, TPR, ZNF91, BCL6B, CBLL1, TRPA1, MTAP, TMEM38A, EPS8L2, HDAC9, TMC8, MRPL32, TPSD1, PRDX5, ZNF267,
MYL4, SPEF1, CNTN2, LETM2, AFMID, THRAP3, ADORA2A, RPS25, LBR, THAP5, FBN2, POLR1D, PPA2, YIPF6, DERL2, NOA1, CPSF4, CPOX, RRM2, RHOD, RASL11B, RHOT2, MTHFSD, BEND5, PRSS22,
MAT2A, ESS2, WDR3, STX18, ZNF329, ARHGEF1, DEK, AGXT, CDK2AP2, CCDC28A-AS1, RMDN1, WDR45B, ARPP19, PLEKHH3, JAK3, RRP1B, PPP1R13B, CDCP1, IFIT1, ZYX, ESRRG, TMBIM6, PODNL1, TMEM101, CCAR2,
CD164, MEX3A, MPC1, UBA5, USP31, PAPSS2, NCOA5, AP1B1, C2orf92, ACVRL1, C10orf105, DMD, MIA3, WFDC1, DCTD, SEMA3F, SLC16A7, TOR4A, WASHC5, ATAD5, NDUFAF3, ZNF789, PSME1, ZC4H2, SMC2
